# regulation of interleukin-1 production

Organism: Homo sapiens
Source: Harmonizome dataset GO Biological Process Annotations 2023
Set type: biological process
Association: gene-biological process associations from curated gene annotations
Measurement: association by literature curation

Any process that modulates the frequency, rate, or extent of interleukin-1 production. (Gene Ontology, GO_0032652)

Genes (17):
- ANXA1 (annexin A1)
- CCR7 (C-C motif chemokine receptor 7)
- CEACAM1 (CEA cell adhesion molecule 1)
- F2R (coagulation factor II thrombin receptor)
- FOXP1 (forkhead box P1)
- GAS6 (growth arrest specific 6)
- HMGB1 (high mobility group box 1)
- IGHD (immunoglobulin heavy constant delta)
- IL10 (interleukin 10)
- MEFV (MEFV innate immunity regulator, pyrin)
- NLRP12 (NLR family pyrin domain containing 12)
- ORM1 (orosomucoid 1)
- ORM2 (orosomucoid 2)
- SAA1 (serum amyloid A1)
- SIRPA (signal regulatory protein alpha)
- TLR4 (toll like receptor 4)
- TMED10 (transmembrane p24 trafficking protein 10)

Link: http://amigo.geneontology.org/amigo/term/GO_0032652
